# canonical Wnt signaling pathway (GO:0060070)

Organism: Mus musculus
Source: miEAA, GO Annotations indirect mature

microRNAs (193):
mmu-let-7b-5p, mmu-miR-105, mmu-miR-10a-5p, mmu-miR-10b-5p, mmu-miR-1192, mmu-miR-1195, mmu-miR-124-3p, mmu-miR-124-5p, mmu-miR-125b-5p, mmu-miR-1264-3p, mmu-miR-126a-3p, mmu-miR-126a-5p, mmu-miR-129-1-3p, mmu-miR-129-2-3p, mmu-miR-129-5p, mmu-miR-130b-3p, mmu-miR-132-3p, mmu-miR-139-5p, mmu-miR-140-5p, mmu-miR-141-3p, mmu-miR-142a-5p, mmu-miR-143-5p, mmu-miR-144-3p, mmu-miR-145a-5p, mmu-miR-146a-5p,
mmu-miR-148a-3p, mmu-miR-150-5p, mmu-miR-152-3p, mmu-miR-154-5p, mmu-miR-155-5p, mmu-miR-15a-5p, mmu-miR-16-5p, mmu-miR-17-5p, mmu-miR-181a-5p, mmu-miR-181b-5p, mmu-miR-181c-3p, mmu-miR-182-5p, mmu-miR-183-5p, mmu-miR-184-3p, mmu-miR-185-5p, mmu-miR-188-3p, mmu-miR-1896, mmu-miR-1897-5p, mmu-miR-18a-5p, mmu-miR-1912-3p, mmu-miR-1933-3p, mmu-miR-194-5p, mmu-miR-1941-3p, mmu-miR-1948-3p, mmu-miR-1958,
mmu-miR-19a-3p, mmu-miR-19b-3p, mmu-miR-1a-3p, mmu-miR-200a-3p, mmu-miR-202-3p, mmu-miR-202-5p, mmu-miR-203-5p, mmu-miR-205-5p, mmu-miR-206-3p, mmu-miR-20a-5p, mmu-miR-210-3p, mmu-miR-212-3p, mmu-miR-214-3p, mmu-miR-216a-5p, mmu-miR-217-5p, mmu-miR-21a-5p, mmu-miR-223-3p, mmu-miR-23a-5p, mmu-miR-24-3p, mmu-miR-26a-5p, mmu-miR-26b-5p, mmu-miR-27a-3p, mmu-miR-27a-5p, mmu-miR-297a-5p, mmu-miR-297b-3p,
mmu-miR-298-5p, mmu-miR-29b-2-5p, mmu-miR-301a-3p, mmu-miR-301b-3p, mmu-miR-302a-3p, mmu-miR-3059-5p, mmu-miR-3064-5p, mmu-miR-3065-5p, mmu-miR-3072-3p, mmu-miR-3074-2-3p, mmu-miR-3076-5p, mmu-miR-3078-5p, mmu-miR-3082-5p, mmu-miR-3085-3p, mmu-miR-3089-5p, mmu-miR-30e-5p, mmu-miR-31-5p, mmu-miR-3113-5p, mmu-miR-323-3p, mmu-miR-324-3p, mmu-miR-329-3p, mmu-miR-335-3p, mmu-miR-338-3p, mmu-miR-340-5p, mmu-miR-343,
mmu-miR-344-3p, mmu-miR-344d-3p, mmu-miR-344e-3p, mmu-miR-3473a, mmu-miR-3473c, mmu-miR-34a-3p, mmu-miR-34b-5p, mmu-miR-351-5p, mmu-miR-362-3p, mmu-miR-362-5p, mmu-miR-365-3p, mmu-miR-369-3p, mmu-miR-370-3p, mmu-miR-374b-5p, mmu-miR-375-3p, mmu-miR-376c-3p, mmu-miR-3961, mmu-miR-3966, mmu-miR-409-3p, mmu-miR-410-3p, mmu-miR-425-5p, mmu-miR-431-5p, mmu-miR-434-3p, mmu-miR-448-3p, mmu-miR-449a-5p,
mmu-miR-466a-3p, mmu-miR-466d-3p, mmu-miR-466d-5p, mmu-miR-466e-3p, mmu-miR-466f-3p, mmu-miR-466f-5p, mmu-miR-466h-5p, mmu-miR-466i-3p, mmu-miR-466i-5p, mmu-miR-466j, mmu-miR-466k, mmu-miR-466l-5p, mmu-miR-466m-3p, mmu-miR-466m-5p, mmu-miR-466n-3p, mmu-miR-466o-3p, mmu-miR-466q, mmu-miR-467f, mmu-miR-467g, mmu-miR-471-5p, mmu-miR-486a-5p, mmu-miR-491-5p, mmu-miR-493-3p, mmu-miR-494-3p, mmu-miR-495-3p,
mmu-miR-499-5p, mmu-miR-511-3p, mmu-miR-5125, mmu-miR-5127, mmu-miR-541-5p, mmu-miR-544-5p, mmu-miR-568, mmu-miR-590-3p, mmu-miR-654-3p, mmu-miR-669a-3-3p, mmu-miR-669a-3p, mmu-miR-669b-5p, mmu-miR-669c-3p, mmu-miR-669e-5p, mmu-miR-669f-3p, mmu-miR-669h-3p, mmu-miR-669i, mmu-miR-669j, mmu-miR-669k-3p, mmu-miR-669m-3p, mmu-miR-669m-5p, mmu-miR-669o-3p, mmu-miR-673-5p, mmu-miR-675-3p, mmu-miR-677-5p,
mmu-miR-680, mmu-miR-687, mmu-miR-690, mmu-miR-694, mmu-miR-696, mmu-miR-703, mmu-miR-706, mmu-miR-709, mmu-miR-712-5p, mmu-miR-741-3p, mmu-miR-742-3p, mmu-miR-758-3p, mmu-miR-7a-5p, mmu-miR-7b-5p, mmu-miR-804, mmu-miR-882, mmu-miR-9-5p, mmu-miR-98-5p
